ZNF785 (zinc finger protein 785)
Homo sapiens, ChEA3 tissue library, pancreas

Content: genes co-expressed with the factor in samples of this tissue

Co-expressed genes (300):
ANKS3, DNASE1, STAG3L2, SCAND2P, CROCCP3, STAG3L3, ZNF500, SPDYE10, CCDC57, GABPB2, RP3-449O17.1, TSLIG3C, WASH6P, GGA1, RP11-252A24.2, RDH13, SZT2, TCF25, CIAO3, POLR2J3, NEIL1, ZNF814, SLC27A1, NRDE2, SPDYE3,
RABEP2, USHBP1, PROSER3, ELMOD3, RILPL1, AP000347.2, OPA3, ZNF587, CLUHP3, ZNF713, SLC35E3, CC2D1A, CATSPER2, KCNK6, CCDC142, CFLAR, RP11-229P13.2, RRN3P3, EGFL8, CLK3, MRI1, CROCCP2, PHYKPL, PNKP, PCSK7,
ADAMTSL3, FAM227A, CCDC144BP, C5AR2, AC005086.2, TBC1D8B, IDUA, CARD14, SLC26A8, AKAP9, ECHDC2, NSUN5P1, MROH7, RGS12, HINFP, CCDC200, TMC4, TMEM266, POLR2J2, CASP16P, CROCC, NEK8, PHKG2, APBA3, D2HGDH,
LUC7L, GTF2IRD2, MZF1, ZBTB8A, ENOSF1, SLC12A9, CTB-159G17.3, SPDYE16, ZNF789, MSH5, SPN, BTBD19, RABL2B, TRIM52, TRIM56, AL354822.1, TRIM73, ZNF383, HERC2P9, CDK10, ZNF665, CYP3A5, ZNF276, IRF3, HOOK2,
ZNF233, SLC71A3P, PEX26, FAM157A, ASPSCR1, N4BP2L2, NOPCHAP1, AL691477.1, IGHVII-30-43, NADSYN1, KIAA1328, ZNF169, NUTM2G, ANKRD36B, P2RX7, BORCS8, MUM1, KIFC2, YJU2B, WASH2P, GATD1, TMEM106A, DIS3L2, RP11-454F8.2, FBXO15,
RPAP2, RPSAP36, LLGL2, RNPC3, ZNF70, CDK18, C3orf62, CCDC159, ARFGAP1, AC141586.5, KMT5C, CHST12, FCAR, COQ4, AC007000.10, AC156455.2, VPS9D1, GK5, CLASRP, RABL2A, RP11-974F13.5, C2orf92, FAM156B, ING5, HSH2D,
SH2B1, ZNF556, CATSPERG, TRPV1, ODF2L, SYNE2, SULT1A3, MROH1, SPDYE1, EXD3, NKTR, PLA2G4B, LINC02210, MIPOL1, ANKMY1, HSF4, FCSK, INTS11, RP11-848G14.5, LY6G5B, ANKRD11, SCART1, GLI4, ORAI2, CHKB,
SPPL2B, ZNF611, DENND6B, SPDYE5, IL12RB1, PICK1, ZNF440, TBC1D17, GTF2IP20, UBALD1, ZNF692, GSDMB, GOLGA8B, ABCC10, CAPS, SLC2A11, PRSS27, BICDL2, RRP7BP, SNRNP70, SPACA6, CTC-281F24.3, ANKRD36, GAK, AL354828.2,
CNKSR1, MPV17L, ANKRD13D, ZNF7, NPIPB5, MST1, RAD51D, C2, BAZ2B, RP11-206L10.2, AFG3L1P, WDR97, TSPAN10, XAF1, GOLGA8A, ZSCAN30, TLCD2, LIME1, ZNF37BP, SH2D3A, AGAP6, ZBTB48, AGAP5, SPIRE2, CICP27,
FBXL8, DOCK6, LCAT, HEMK1, AC017081.1, AC017081.3, LMBR1L, HDAC10, CFAP74, WASH7P, RHOT2, DNAH1, CDK5RAP3, INTU, LRRC57, SPDYE4, AL353898.1, MKNK1, PIGL, PLEKHM1P1, EHMT1, TRPM4, PABIR3, CLN3, ZNF506,
MAN2C1, ZNF526, L3MBTL1, CLNK, BRF1, CAPN10, TRAPPC12, GOLGB1, AHSA2P, SYTL1, ZNF707, CCDC24, AC004953.1, ATG4B, MIB2, UPK3BL1, E4F1, ENGASE, SLC11A1, IFT172, PDE4C, AGAP4, TEN1-CDK3, RP11-616K22.1, NOXA1,
ELMO3, ZNF444, ZNF517, FUT6, FCRL5, PRKRIP1, TECPR1, YIPF4, INSL3, PLEKHA5, CYP2D6, SH3GL1P3, GATAD1, CHFR, BLOC1S6, POLM, FBXW12, SLC25A29, AC093826.1, TMEM120B, SPSB3, ZNF793, MST1P2, ASTN2, ZNF26
